cytoskeletal matrix organization at active zone (GO:0048789)
Mus musculus, miEAA, GO Annotations indirect mature

microRNAs (3):
- mmu-miR-30e-5p
- mmu-miR-340-5p
- mmu-miR-466l-3p
